NFATC1 (nuclear factor of activated T cells 1) (part 3 of 4)
Homo sapiens, TFLink, small- and large-scale evidence

Targets, continued:
MXD1, MXD4, MXI1, MXRA7, MXRA8, MYADM, MYB, MYBBP1A, MYBL1, MYBPC2, MYC, MYCBP, MYCBP2, MYCT1, MYD88, MYDGF, MYEOV, MYG1, MYH10, MYH9, MYL12A, MYL12B, MYL5, MYL6, MYL6B,
MYLIP, MYLK3, MYNN, MYO10, MYO15A, MYO15B, MYO18A, MYO19, MYO1B, MYO1C, MYO1E, MYO1F, MYO1G, MYO5A, MYO5B, MYO5C, MYO6, MYO9A, MYO9B, MYOF, MYOM2, MYORG, MYOZ3, MYPOP, MYRF,
MYRIP, MYSM1, MYZAP, MZF1, MZT1, MZT2A, MZT2B, N4BP1, N4BP2, N4BP2L2, NAA10, NAA15, NAA16, NAA20, NAA25, NAA30, NAA35, NAA38, NAA40, NAA50, NAA60, NAA80, NAB1, NAB2, NABP1,
NABP2, NACA, NACC1, NACC2, NADK, NADK2, NADSYN1, NAE1, NAF1, NAGA, NAGK, NAGLU, NAGPA, NAGS, NAIF1, NALCN, NAMPT, NANOS3, NANP, NANS, NAP1L1, NAP1L4, NAP1L5, NAPA, NAPB,
NAPEPLD, NAPG, NAPRT, NARF, NARS1, NARS2, NASP, NAT1, NAT10, NAT9, NATD1, NAV2, NAV3, NAXD, NAXE, NBAS, NBDY, NBEA, NBEAL1, NBEAL2, NBL1, NBN, NBPF1, NBPF11, NBPF12,
NBPF15, NBPF3, NBPF9, NBR1, NCAPD2, NCAPD3, NCAPG, NCAPG2, NCAPH, NCAPH2, NCBP1, NCBP2, NCBP2AS2, NCBP3, NCDN, NCEH1, NCF2, NCK1, NCK2, NCKAP1, NCKAP5L, NCKIPSD, NCLN, NCOA1, NCOA2,
NCOA3, NCOA4, NCOA5, NCOA6, NCOA7, NCOR1, NCOR2, NCR1, NCR3LG1, NCSTN, NDC80, NDE1, NDEL1, NDFIP1, NDFIP2, NDOR1, NDRG1, NDRG2, NDRG3, NDRG4, NDST1, NDST2, NDST3, NDUFA1, NDUFA10,
NDUFA11, NDUFA12, NDUFA13, NDUFA2, NDUFA3, NDUFA5, NDUFA6, NDUFA7, NDUFA8, NDUFA9, NDUFAB1, NDUFAF1, NDUFAF2, NDUFAF3, NDUFAF4, NDUFAF5, NDUFAF6, NDUFAF7, NDUFAF8, NDUFB1, NDUFB10, NDUFB11, NDUFB2, NDUFB3, NDUFB4,
NDUFB5, NDUFB6, NDUFB7, NDUFB8, NDUFB9, NDUFC1, NDUFC2, NDUFC2-KCTD14, NDUFS1, NDUFS2, NDUFS3, NDUFS4, NDUFS5, NDUFS6, NDUFS7, NDUFS8, NDUFV1, NDUFV2, NDUFV3, NECAB3, NECAP1, NECAP2, NECTIN1, NECTIN2, NECTIN3,
NEDD1, NEDD4, NEDD4L, NEDD8, NEDD8-MDP1, NEDD9, NEGR1, NEIL1, NEIL2, NEIL3, NEK1, NEK10, NEK11, NEK2, NEK3, NEK4, NEK6, NEK7, NEK8, NEK9, NELFA, NELFB, NELFCD, NELFE, NEMF,
NEMP1, NEMP2, NENF, NES, NET1, NEU1, NEU3, NEURL2, NEURL4, NEXN, NF1, NF2, NFAT5, NFATC1, NFATC2, NFATC2IP, NFATC3, NFATC4, NFE2L1, NFE2L2, NFE2L3, NFIA, NFIB, NFIC, NFIL3,
NFIX, NFKB1, NFKB2, NFKBIA, NFKBIB, NFKBID, NFKBIE, NFKBIL1, NFKBIZ, NFRKB, NFS1, NFU1, NFX1, NFXL1, NFYA, NFYB, NFYC, NGDN, NGLY1, NGRN, NHEJ1, NHERF1, NHERF2, NHLRC1, NHLRC2,
NHLRC3, NHLRC4, NHP2, NHSL1, NHSL3, NIBAN1, NIBAN2, NIBAN3, NICN1, NICOL1, NID1, NID2, NIF3L1, NIFK, NIN, NINJ1, NINL, NIP7, NIPA1, NIPA2, NIPAL1, NIPAL3, NIPBL, NIPSNAP1, NIPSNAP2,
NIPSNAP3A, NIPSNAP3B, NISCH, NIT1, NIT2, NKAIN4, NKAP, NKAPD1, NKAPL, NKIRAS1, NKIRAS2, NKRF, NKTR, NKX2-3, NKX3-1, NLE1, NLGN1, NLGN2, NLK, NLN, NLRC3, NLRC5, NLRP1, NLRP14, NLRX1,
NMB, NMD3, NME1, NME2, NME3, NME6, NME7, NMI, NMNAT1, NMRAL1, NMRK1, NMT1, NMT2, NNAT, NNMT, NNT, NOA1, NOAZFP, NOB1, NOC2L, NOC3L, NOC4L, NOCT, NOD1, NOL10,
NOL11, NOL12, NOL3, NOL4L, NOL6, NOL7, NOL8, NOL9, NOLC1, NOM1, NONO, NOP10, NOP14, NOP16, NOP2, NOP53, NOP56, NOP58, NOP9, NOPCHAP1, NOS1AP, NOS3, NOSIP, NOTCH1, NOTCH2NLA,
NOTCH4, NOVA2, NOX4, NOX5, NOXA1, NOXO1, NPAS1, NPAS2, NPAT, NPB, NPC1, NPC2, NPDC1, NPEPL1, NPHP1, NPHP3, NPHP4, NPIPB2, NPL, NPLOC4, NPM1, NPM3, NPR2, NPRL2, NPRL3,
NPTN, NPW, NQO1, NQO2, NR1D1, NR1D2, NR1H2, NR1H3, NR2C1, NR2C2, NR2C2AP, NR2F1, NR2F2, NR2F6, NR3C1, NR3C2, NR4A1, NR4A2, NR4A3, NRARP, NRAS, NRBF2, NRBP1, NRBP2, NRDC,
NRDE2, NREP, NRF1, NRGN, NRIP1, NRK, NRL, NRM, NRN1, NRP1, NRP2, NRROS, NRSN2, NRXN1, NRXN3, NSA2, NSD1, NSD2, NSD3, NSDHL, NSL1, NSMAF, NSMCE1, NSMCE2, NSMCE3,
NSMCE4A, NSMF, NSRP1, NSUN2, NSUN3, NSUN4, NSUN5, NSUN6, NT5C, NT5C2, NT5C3A, NT5C3B, NT5DC1, NT5DC2, NT5DC3, NT5E, NT5M, NTAQ1, NTHL1, NTMT1, NTPCR, NTRK1, NUAK2, NUB1, NUBP1,
NUBP2, NUBPL, NUCB1, NUCB2, NUCKS1, NUCLEOLIN, NUDC, NUDCD1, NUDCD2, NUDCD3, NUDT1, NUDT12, NUDT13, NUDT15, NUDT16, NUDT16L1, NUDT17, NUDT18, NUDT19, NUDT2, NUDT21, NUDT22, NUDT3, NUDT4, NUDT4B,
NUDT5, NUDT6, NUDT8, NUDT9, NUF2, NUFIP1, NUFIP2, NUMA1, NUMB, NUMBL, NUP107, NUP133, NUP153, NUP155, NUP160, NUP188, NUP205, NUP210L, NUP214, NUP35, NUP37, NUP42, NUP43, NUP50, NUP54,
NUP58, NUP62, NUP85, NUP88, NUP93, NUP98, NUS1, NUSAP1, NUTF2, NUTM1, NVL, NXF1, NXN, NXPE3, NXT1, NXT2, OAF, OARD1, OAS1, OAS2, OAS3, OAT, OAZ1, OAZ2, OAZ3,
OBI1, OBSL1, OCEL1, OCIAD1, OCIAD2, OCLN, OCRL, ODAD1, ODAD3, ODAD4, ODAPH, ODC1, ODF2, ODF2L, ODR4, OFD1, OGA, OGDH, OGFOD1, OGFOD2, OGFOD3, OGFRL1, OGG1, OGT, OIP5,
OLA1, OLFM1, OLFML3, OMA1, OOSP4B, OPA1, OPA3, OPHN1, OPN1SW, OPN3, OPN4, OPRL1, OPTN, OR10D3, OR2AG2, OR4D11, OR4K17, OR51E1, OR56A3, OR5C1, ORAI1, ORAI3, ORC1, ORC2, ORC3,
ORC4, ORC5, ORC6, ORMDL1, ORMDL2, ORMDL3, OS9, OSBP, OSBP2, OSBPL10, OSBPL11, OSBPL1A, OSBPL2, OSBPL3, OSBPL5, OSBPL6, OSBPL7, OSBPL8, OSBPL9, OSCAR, OSCP1, OSER1, OSGEP, OSGEPL1, OSGIN1,
OSGIN2, OSMR, OST4, OSTC, OSTF1, OSTM1, OTOA, OTOGL, OTUB1, OTUD1, OTUD3, OTUD4, OTUD5, OTUD6B, OTUD7B, OTULIN, OVCA2, OXA1L, OXCT1, OXLD1, OXNAD1, OXR1, OXSM, OXSR1, P2RX4,
P2RX6, P2RX7, P2RY11, P2RY6, P3H1, P3H2, P3H3, P3H4, P4HA1, P4HA2, P4HB, P4HTM, PA2G4, PAAF1, PAAT, PABIR1, PABIR2, PABIR3, PABPC1, PABPC1L, PABPC4, PABPN1, PACC1, PACRG, PACRGL,
PACS1, PACS2, PACSIN2, PAF1, PAFAH1B1, PAFAH1B2, PAFAH1B3, PAFAH2, PAGR1, PAICS, PAIP1, PAIP2, PAIP2B, PAK1IP1, PAK2, PAK4, PALB2, PALD1, PALLD, PALM2AKAP2, PALMD, PALS1, PALS2, PAM, PAM16,
PAN2, PAN3, PANK1, PANK2, PANK3, PANK4, PANO1, PANX1, PAOX, PAPLN, PAPOLG, PAPPA, PAPSS1, PAPSS2, PAQR3, PAQR4, PAQR6, PAQR8, PARD3, PARD3B, PARD6A, PARD6G, PARG, PARK7, PARL,
PARN, PARP1, PARP10, PARP11, PARP12, PARP14, PARP15, PARP16, PARP2, PARP3, PARP4, PARP6, PARP9, PARPBP, PARS2, PARVA, PARVB, PASK, PATJ, PATL1, PATL2, PATZ1, PAWR, PAX4, PAX5,
PAX8, PAXBP1, PAXIP1, PAXX, PBDC1, PBLD, PBRM1, PBX1, PBX2, PBX3, PBXIP1, PC, PCBD2, PCBP1, PCBP2, PCBP4, PCCA, PCCB, PCDH1, PCDH10, PCDH17, PCDH18, PCDH19, PCDH7, PCDH9,
PCDHAC2, PCDHB1, PCDHB4, PCDHGA12, PCED1A, PCED1B, PCF11, PCGF1, PCGF2, PCGF3, PCGF5, PCGF6, PCID2, PCIF1, PCK2, PCLAF, PCLO, PCM1, PCMT1, PCMTD1, PCMTD2, PCNA, PCNP, PCNT, PCNX1,
PCNX3, PCNX4, PCOLCE, PCP2, PCSK5, PCSK7, PCTP, PCYOX1, PCYT1A, PDAP1, PDCD1, PDCD10, PDCD11, PDCD1LG2, PDCD2, PDCD2L, PDCD4, PDCD5, PDCD6, PDCD6IP, PDCD7, PDCL, PDCL3, PDE10A, PDE12,
PDE1B, PDE2A, PDE3A, PDE4A, PDE4B, PDE4D, PDE6D, PDE7A, PDE7B, PDE8A, PDF, PDGFA, PDGFB, PDGFC, PDGFD, PDHA1, PDHB, PDHX, PDIA3, PDIA4, PDIA5, PDIA6, PDIK1L, PDK1, PDK2,
PDK3, PDK4, PDLIM1, PDLIM2, PDLIM3, PDLIM4, PDLIM5, PDLIM7, PDP1, PDP2, PDPK1, PDRG1, PDS5A, PDS5B, PDSS1, PDSS2, PDXDC1, PDXK, PDXP, PDZD11, PDZD2, PDZD7, PDZD8, PEAK1, PEAR1,
PEBP4, PECAM1, PECR, PEDS1, PEDS1-UBE2V1, PEF1, PEG10, PELI1, PELI3, PELP1, PEMT, PEPD, PER1, PER2, PERP, PES1, PET100, PET117, PEX1, PEX10, PEX11A, PEX11B, PEX11G, PEX12, PEX13,
PEX14, PEX16, PEX19, PEX2, PEX26, PEX3, PEX39, PEX5, PEX5L, PEX6, PEX7, PFAS, PFDN1, PFDN2, PFDN4, PFDN5, PFDN6, PFKFB1, PFKFB2, PFKFB3, PFKFB4, PFKL, PFKM, PFKP, PFN1,
PFN2, PFN4, PGAM1, PGAM2, PGAM5, PGAP1, PGAP2, PGAP3, PGAP4, PGBD1, PGBD2, PGBD3, PGBD4, PGD, PGF, PGGHG, PGGT1B, PGK1, PGK2, PGLS, PGM1, PGM2, PGM2L1, PGM3, PGP,
PGPEP1, PGRMC1, PGRMC2, PGS1, PHACTR1, PHACTR2, PHACTR4, PHAF1, PHAX, PHB1, PHB2, PHC1, PHC2, PHC3, PHETA1, PHETA2, PHF1, PHF10, PHF11, PHF12, PHF13, PHF14, PHF19, PHF2, PHF20,
PHF20L1, PHF21A, PHF23, PHF24, PHF3, PHF5A, PHF6, PHF7, PHF8, PHGDH, PHIP, PHKA2, PHKB, PHKG2, PHLDA1, PHLDA2, PHLDA3, PHLDB1, PHLDB2, PHLDB3, PHLPP1, PHOSPHO1, PHOSPHO2, PHPT1, PHRF1,
PHTF1, PHTF2, PHYH, PHYHD1, PHYHIP, PHYKPL, PI4K2A, PI4K2B, PI4KA, PI4KB, PIAS1, PIAS2, PIAS3, PIAS4, PIBF1, PICALM, PICK1, PIDD1, PIERCE1, PIERCE2, PIEZO1, PIF1, PIGA, PIGB, PIGBOS1,
PIGC, PIGF, PIGG, PIGH, PIGK, PIGL, PIGM, PIGN, PIGO, PIGP, PIGQ, PIGS, PIGT, PIGU, PIGV, PIGW, PIGX, PIGY, PIGZ, PIH1D1, PIH1D2, PIK3C2A, PIK3C2B, PIK3C2G, PIK3C3,
PIK3CA, PIK3CB, PIK3CD, PIK3CG, PIK3IP1, PIK3R1, PIK3R2, PIK3R3, PIK3R4, PIK3R6, PIKFYVE, PILRA, PIM1, PIM2, PIM3, PIMREG, PIN1, PIN4, PINK1, PINLYP, PINX1, PIP4K2A, PIP4K2B, PIP4K2C, PIP4P1,
PIP5K1A, PIP5KL1, PIPOX, PIR, PISD, PITHD1, PITPNA, PITPNB, PITPNC1, PITPNM1, PITPNM2, PITRM1, PITX2, PIWIL4, PJA1, PJA2, PJVK, PKD1, PKD1L2, PKD2, PKD2L2, PKDCC, PKIA, PKIB, PKIG,
PKM, PKMYT1, PKN2, PKN3, PKNOX1, PKP2, PKP4, PLA1A, PLA2G12A, PLA2G15, PLA2G2C, PLA2G4B, PLA2G4C, PLA2G4F, PLA2R1, PLAA, PLAAT1, PLAAT3, PLAG1, PLAGL1, PLAGL2, PLAT, PLAU, PLAUR, PLCB1,
PLCB4, PLCD1, PLCD3, PLCD4, PLCG1, PLCG2, PLCH1, PLCL2, PLCXD1, PLCXD2, PLD1, PLD2, PLD3, PLEC, PLEKHA1, PLEKHA3, PLEKHA4, PLEKHA5, PLEKHA6, PLEKHA7, PLEKHA8, PLEKHB1, PLEKHB2, PLEKHF1, PLEKHF2,
PLEKHG1, PLEKHG2, PLEKHG3, PLEKHG4, PLEKHH1, PLEKHH2, PLEKHH3, PLEKHJ1, PLEKHM1, PLEKHM2, PLEKHM3, PLEKHO1, PLEKHO2, PLG, PLGRKT, PLIN2, PLIN3, PLK1, PLK2, PLK3, PLK4, PLK5, PLOD1, PLOD2, PLOD3,
PLP2, PLPBP, PLPP1, PLPP2, PLPP4, PLPP5, PLPP6, PLPPR1, PLPPR2, PLRG1, PLS1, PLS3, PLSCR1, PLSCR3, PLSCR4, PLTP, PLVAP, PLXDC1, PLXNA2, PLXNB2, PLXNC1, PLXND1, PM20D1, PM20D2, PMAIP1,
PMCH, PMEL, PMEPA1, PMF1, PMFBP1, PML, PMM1, PMM2, PMP22, PMPCA, PMPCB, PMS1, PMS2, PMVK, PNCK, PNISR, PNKD, PNKP, PNLDC1, PNMA1, PNN, PNO1, PNOC, PNP, PNPLA1,
PNPLA3, PNPLA4, PNPLA6, PNPLA7, PNPLA8, PNPO, PNPT1, PNRC1, PNRC2, POC1A, POC1B, POC5, PODNL1, PODXL, POFUT1, POFUT2, POFUT3, POFUT4, POGK, POGLUT1, POGLUT2, POGLUT3, POGZ, POLA2, POLB,
POLD1, POLD2, POLD3, POLD4, POLDIP2, POLDIP3, POLE, POLE2, POLE3, POLE4, POLG, POLG2, POLH, POLI, POLK, POLL, POLM, POLN, POLQ, POLR1A, POLR1B, POLR1C, POLR1D, POLR1E, POLR1F,
POLR1G, POLR1H, POLR2A, POLR2B, POLR2C, POLR2D, POLR2E, POLR2F, POLR2G, POLR2H, POLR2I, POLR2J2, POLR2J3, POLR2K, POLR2L, POLR2M, POLR3A, POLR3B, POLR3C, POLR3D, POLR3E, POLR3F, POLR3G, POLR3GL, POLR3K,
POLRMT, POM121, POM121C, POMGNT1, POMK, POMP, POMT1, POMT2, POMZP3, PON2, POP1, POP4, POP5, POP7, POPDC2, POR, PORCN, POT1, POU2F1, POU2F2, POU6F1, PPA1, PPA2, PPAN, PPARD,
PPARGC1B, PPAT, PPCDC, PPCS, PPDPF, PPFIA1, PPFIA3, PPFIA4, PPFIBP1, PPFIBP2, PPHLN1, PPIA, PPIB, PPIC, PPID, PPIE, PPIF, PPIG, PPIH, PPIL1, PPIL2, PPIL3, PPIL4, PPIL6, PPIP5K2,
PPM1A, PPM1B, PPM1D, PPM1F, PPM1G, PPM1H, PPM1J, PPM1K, PPM1L, PPM1M, PPM1N, PPME1, PPOX, PPP1CA, PPP1CB, PPP1CC, PPP1R10, PPP1R12A, PPP1R12B, PPP1R12C, PPP1R13B, PPP1R13L, PPP1R14B, PPP1R15A, PPP1R15B,
PPP1R16A, PPP1R16B, PPP1R18, PPP1R2, PPP1R21, PPP1R26, PPP1R27, PPP1R35, PPP1R37, PPP1R3B, PPP1R3C, PPP1R3D, PPP1R3E, PPP1R3F, PPP1R42, PPP1R7, PPP1R8, PPP1R9A, PPP1R9B, PPP2CA, PPP2CB, PPP2R1A, PPP2R1B, PPP2R2A, PPP2R2D,
PPP2R3A, PPP2R3B, PPP2R3C, PPP2R5A, PPP2R5B, PPP2R5C, PPP2R5D, PPP2R5E, PPP3CA, PPP3CB, PPP3CC, PPP3R1, PPP4C, PPP4R1, PPP4R2, PPP4R3A, PPP4R3B, PPP5C, PPP5D1P, PPP6C, PPP6R1, PPP6R2, PPP6R3, PPRC1, PPT1,
PPT2, PPTC7, PPWD1, PQBP1, PRADC1, PRAF2, PRAG1, PRC1, PRCC, PRCP, PRDM1, PRDM10, PRDM11, PRDM15, PRDM2, PRDM4, PRDM5, PRDM8, PRDX1, PRDX2, PRDX3, PRDX4, PRDX5, PRDX6, PREB,
PRELID1, PRELID2, PRELID3A, PRELID3B, PREP, PREPL, PREX1, PREX2, PRICKLE1, PRICKLE3, PRICKLE4, PRIM2, PRIMPOL, PRKAA1, PRKAB1, PRKAB2, PRKACA, PRKACB, PRKAG1, PRKAG2, PRKAR1A, PRKAR1B, PRKAR2A, PRKAR2B, PRKCA,
PRKCB, PRKCD, PRKCE, PRKCG, PRKCH, PRKCI, PRKCQ, PRKCSH, PRKD1, PRKD2, PRKD3, PRKDC, PRKN, PRKRA, PRKRIP1, PRKX, PRLR, PRMT1, PRMT2, PRMT2IP, PRMT3, PRMT5, PRMT6, PRMT7, PRMT9,
PRNP, PROB1, PROCA1, PROCR, PROKR1, PRORP, PROS1, PROSER1, PROSER2, PROSER3, PROX1, PRP4K, PRPF18, PRPF19, PRPF3, PRPF31, PRPF38A, PRPF38B, PRPF39, PRPF4, PRPF40A, PRPF40B, PRPF6, PRPF8, PRPS1,
PRPS2, PRPSAP1, PRPSAP2, PRR11, PRR12, PRR13, PRR14, PRR14L, PRR15, PRR19, PRR29, PRR3, PRR33, PRR34, PRR4, PRR5L, PRR7, PRRC1, PRRC2A, PRRC2B, PRRC2C, PRRG1, PRRG2, PRRT1, PRRT2,
PRRT3, PRSS2, PRSS23, PRSS27, PRSS3, PRTG, PRUNE1, PRUNE2, PRXL2A, PRXL2B, PRXL2C, PSAP, PSAT1, PSCA, PSD, PSD3, PSEN1, PSEN2, PSIP1, PSKH1, PSMA1, PSMA2, PSMA3, PSMA4, PSMA5,
PSMA6, PSMA7, PSMB1, PSMB10, PSMB2, PSMB4, PSMB5, PSMB6, PSMB7, PSMB8, PSMB9, PSMC1, PSMC2, PSMC3, PSMC3IP, PSMC4, PSMC5, PSMC6, PSMD1, PSMD10, PSMD11, PSMD12, PSMD13, PSMD14, PSMD2,
PSMD3, PSMD4, PSMD5, PSMD6, PSMD7, PSMD8, PSMD9, PSME1, PSME2, PSME3, PSME3IP1, PSME4, PSMF1, PSMG1, PSMG2, PSMG3, PSMG4, PSORS1C1, PSPC1, PSPH, PSRC1, PSTK, PSTPIP2, PTAR1, PTBP1,
PTBP2, PTBP3, PTCD1, PTCD2, PTCD3, PTCH1, PTCH2, PTDSS1, PTDSS2, PTEN, PTGDS, PTGER4, PTGES2, PTGES3, PTGES3L, PTGFRN, PTGIR, PTGR1, PTGR2, PTGR3, PTGS1, PTGS2, PTH2R, PTK2, PTK2B,
PTK6, PTMA, PTMS, PTOV1, PTP4A1, PTP4A2, PTP4A3, PTPA, PTPDC1, PTPMT1, PTPN1, PTPN11, PTPN12, PTPN13, PTPN14, PTPN18, PTPN2, PTPN21, PTPN22, PTPN23, PTPN4, PTPN6, PTPN7, PTPRA, PTPRB,
PTPRC, PTPRCAP, PTPRE, PTPRF, PTPRG, PTPRK, PTPRM, PTPRR, PTRH1, PTRH2, PTRHD1, PTS, PTTG1, PTTG1IP, PTX3, PUDP, PUF60, PUM1, PUM2, PUM3, PURA, PURB, PURG, PUS1, PUS10,
PUS3, PUS7, PUS7L, PUSL1, PVR, PWP1, PWWP2A, PWWP3A, PXDC1, PXDN, PXK, PXMP2, PXMP4, PXN, PXT1, PXYLP1, PYCARD, PYCR1, PYCR2, PYCR3, PYGB, PYGL, PYGM, PYGO1, PYGO2,
PYM1, PYROXD1, PYROXD2, PYURF, QARS1, QDPR, QKI, QPCT, QPCTL, QRICH1, QRSL1, QSER1, QSOX1, QTGAL, QTMAN, QTRT1, QTRT2, R3HCC1, R3HCC1L, R3HDM1, R3HDM2, R3HDM4, R3HDML, RAB10, RAB11A,
RAB11B, RAB11FIP1, RAB11FIP2, RAB11FIP3, RAB11FIP5, RAB12, RAB13, RAB14, RAB15, RAB18, RAB1A, RAB1B, RAB21, RAB22A, RAB23, RAB24, RAB26, RAB27A, RAB28, RAB29, RAB2A, RAB2B, RAB30, RAB31, RAB32,
RAB33B, RAB34, RAB35, RAB36, RAB38, RAB3A, RAB3B, RAB3D, RAB3GAP1, RAB3GAP2, RAB3IP, RAB40B, RAB40C, RAB43, RAB4B, RAB5A, RAB5B, RAB5C, RAB5IF, RAB6A, RAB7A, RAB8A, RAB8B, RAB9A, RABAC1,
RABEP1, RABEP2, RABEPK, RABGAP1, RABGAP1L, RABGEF1, RABGGTA, RABGGTB, RABIF, RABL2A, RABL2B, RABL3, RABL6, RAC1, RAC2, RACGAP1, RACK1, RAD1, RAD17, RAD18, RAD21, RAD21L1, RAD23A, RAD23B, RAD50,
RAD51, RAD51AP1, RAD51B, RAD51C, RAD51D, RAD52, RAD54B, RAD54L, RAD54L2, RAD9A, RAD9B, RADIL, RAE1, RAET1G, RAET1L, RAF1, RAG1, RAI14, RALA, RALB, RALBP1, RALGAPA1, RALGAPA2, RALGAPB, RALGDS,
RALGPS1, RALGPS2, RALY, RAMAC, RAN, RANBP1, RANBP10, RANBP2, RANBP3, RANBP6, RANBP9, RANGAP1, RANGRF, RAP1B, RAP1GDS1, RAP2A, RAP2B, RAP2C, RAPGEF1, RAPGEF2, RAPGEF3, RAPGEF4, RAPGEF5, RAPGEF6, RAPGEFL1,
RAPH1, RARA, RARB, RARG, RARS1, RARS2, RASA1, RASA2, RASAL2, RASD1, RASGRF2, RASGRP2, RASGRP3, RASIP1, RASL11A, RASL11B, RASSF1, RASSF2, RASSF3, RASSF4, RASSF7, RASSF8, RASSF9, RAVER1, RAVER2,
RB1, RB1CC1, RBAK, RBAK-RBAKDN, RBBP4, RBBP5, RBBP6, RBBP7, RBBP8, RBBP9, RBCK1, RBFA, RBFOX2, RBIS, RBKS, RBL2, RBM10, RBM12, RBM12B, RBM14, RBM15, RBM17, RBM18, RBM19, RBM20,
RBM22, RBM23, RBM24, RBM25, RBM26, RBM27, RBM28, RBM3, RBM33, RBM34, RBM38, RBM39, RBM4, RBM41, RBM42, RBM43, RBM45, RBM47, RBM48, RBM4B, RBM5, RBM6, RBM7, RBM8A, RBMS1,
RBMS3, RBMX, RBMX2, RBMXL1, RBP1, RBP5, RBPJ, RBPMS, RBSN, RBX1, RC3H1, RC3H2, RCAN1, RCAN3, RCBTB1, RCBTB2, RCC1, RCC1L, RCC2, RCCD1, RCE1, RCHY1, RCL1, RCN1, RCN2,
RCN3, RCOR1, RCOR2, RCOR3, RDH10, RDH11, RDH12, RDH13, RDH14, RDH5, RDX, REC8, RECK, RECQL, RECQL5, REEP2, REEP3, REEP4, REEP5, REL, RELA, RELB, RELCH, RELL1, RELL2,
RELT, REM2, REN, REPIN1, REPS1, RER1, RERE, RESF1, REST, RETREG2, RETREG3, RETSAT, REV1, REV3L, REX1BD, REXO1, REXO2, REXO4, REXO5, RFC1, RFC2, RFC4, RFESD, RFFL, RFK,
RFLNA, RFPL3, RFT1, RFTN1, RFTN2, RFWD3, RFX1, RFX2, RFX3, RFX4, RFX5, RFX7, RFXANK, RFXAP, RGCC, RGL1, RGL2, RGMB, RGP1, RGPD8, RGS1, RGS10, RGS11, RGS12, RGS14,
RGS17, RGS19, RGS2, RGS20, RGS3, RGS4, RGS5, RGS9BP, RGSL1, RHBDD1, RHBDD2, RHBDD3, RHBDF1, RHBDF2, RHBDL1, RHBDL2, RHCE, RHEB, RHEBL1, RHEX, RHOA, RHOB, RHOBTB1, RHOBTB2, RHOBTB3,
RHOC, RHOD, RHOF, RHOG, RHOJ, RHOQ, RHOT1, RHOT2, RHPN1, RIBC1, RIBC2, RIC1, RIC8A, RIC8B, RICTOR, RIDA, RIF1, RIGI, RILP, RILPL1, RILPL2, RIMKLB, RIMOC1, RIN1, RIN2,
RIN3, RING1, RINL, RINT1, RIOK1, RIOK2, RIOK3, RIOX1, RIOX2, RIPK1, RIPK2, RIPOR1, RIPOR2, RIT1, RITA1, RLF, RLIG1, RLIM, RMC1, RMDN1, RMDN2, RMDN3, RMI1, RMI2, RMND1,
RMND5B, RMP64, RNASE1, RNASE4, RNASE6, RNASEH1, RNASEH2A, RNASEH2C, RNASEK, RNASEK-C17orf49, RNASEL, RNASET2, RND1, RND2, RND3, RNF10, RNF103, RNF11, RNF111, RNF113A, RNF114, RNF115, RNF121, RNF122, RNF123,
RNF126, RNF13, RNF130, RNF135, RNF138, RNF139, RNF14, RNF141, RNF144B, RNF145, RNF146, RNF149, RNF151, RNF152, RNF166, RNF167, RNF168, RNF169, RNF170, RNF181, RNF185, RNF187, RNF19A, RNF19B, RNF2,
RNF20, RNF207, RNF208, RNF212B, RNF213, RNF214, RNF215, RNF216, RNF217, RNF220, RNF222, RNF225, RNF227, RNF25, RNF26, RNF31, RNF32, RNF34, RNF38, RNF40, RNF41, RNF43, RNF44, RNF5, RNF6,
RNF7, RNF8, RNFT1, RNFT2, RNGTT, RNH1, RNLS, RNMT, RNPC3, RNPEP, RNPEPL1, RNPS1, RO60, ROBO1, ROBO3, ROBO4, ROCK1, ROCK2, ROGDI, ROM1, ROMO1, ROPN1L, ROR1, RORA, RP1,
RP2, RPA1, RPA2, RPA3, RPAIN, RPAP1, RPAP2, RPAP3, RPE, RPF1, RPF2, RPGR, RPGRIP1L, RPH3AL, RPIA, RPL10, RPL10A, RPL11, RPL12, RPL13, RPL13A, RPL14, RPL15, RPL17, RPL17-C18orf32,
RPL18, RPL18A, RPL19, RPL21, RPL22, RPL22L1, RPL23, RPL23A, RPL24, RPL26, RPL26L1, RPL27, RPL27A, RPL28, RPL29, RPL3, RPL30, RPL31, RPL32, RPL34, RPL35, RPL35A, RPL36, RPL36A, RPL36A-HNRNPH2,
RPL36AL, RPL37, RPL37A, RPL38, RPL39, RPL39L, RPL3L, RPL4, RPL41, RPL5, RPL6, RPL7, RPL7A, RPL7L1, RPL8, RPL9, RPLP0, RPLP1, RPLP2, RPN1, RPN2, RPP14, RPP21, RPP25, RPP25L,
RPP30, RPP38, RPP40, RPRD1A, RPRD1B, RPRD2, RPS10, RPS10-NUDT3, RPS11, RPS12, RPS13, RPS14, RPS15, RPS15A, RPS16, RPS17, RPS18, RPS19, RPS19BP1, RPS2, RPS20, RPS21, RPS23, RPS24, RPS25,
RPS26, RPS27, RPS27A, RPS27L, RPS28, RPS29, RPS3, RPS3A, RPS4X, RPS5, RPS6, RPS6KA1, RPS6KA2, RPS6KA3, RPS6KA4, RPS6KA5, RPS6KB1, RPS6KB2, RPS6KC1, RPS6KL1, RPS7, RPS8, RPS9, RPSA, RPTOR,
RPUSD1, RPUSD2, RPUSD3, RPUSD4, RRAD, RRAGA, RRAGB, RRAGC, RRAS, RRAS2, RRBP1, RREB1, RRM1, RRM2, RRM2B, RRN3, RRP1, RRP12, RRP15, RRP1B, RRP36, RRP7A, RRP8, RRP9, RRS1,
RSAD1, RSBN1, RSBN1L, RSF1, RSL1D1, RSL24D1, RSPH1, RSPH14, RSPH3, RSPH4A, RSPO2, RSPRY1, RSRC1, RSRC2, RSRP1, RSU1, RTBDN, RTCA, RTCB, RTEL1, RTEL1-TNFRSF6B, RTF1, RTF2, RTKN, RTL10,
RTL5, RTL6, RTL8A, RTL8B, RTL8C, RTN2, RTN3, RTN4, RTN4IP1, RTN4RL1, RTRAF, RTTN, RUBCN, RUFY1, RUFY2, RUFY3, RUMY1, RUMY2, RUNDC1, RUNX1, RUNX1T1, RUNX3, RUSC1, RUSC2, RUSF1,
RUVBL1, RUVBL2, RWDD1, RWDD2A, RWDD2B, RWDD3, RWDD4, RXFP4, RXRA, RXRB, RXYLT1, RYBP, RYK, S100A1, S100A10, S100A11, S100A13, S100A14, S100A16, S100A2, S100A3, S100A4, S100A6, S100PBP, S1PR1,
S1PR2, S1PR3, SAAL1, SAC3D1, SACK1D, SACK1E, SACK1G, SACM1L, SAE1, SAFB, SAFB2, SAMD10, SAMD13, SAMD14, SAMD15, SAMD3, SAMD4A, SAMD4B, SAMD5, SAMD8, SAMD9, SAMHD1, SAMM50, SAMSN1, SAMTOR,
SANBR, SAP130, SAP18, SAP30, SAP30BP, SAP30L, SAPCD1, SAPCD2, SAR1A, SAR1B, SARAF, SARM1, SARNP, SARS1, SARS2, SART1, SART3, SASH1, SASS6, SAT1, SAT2, SATB2, SAV1, SAXO1, SAXO2,
SAXO6, SAYSD1, SBDS, SBF1, SBF2, SBNO1, SBNO2, SBSPON, SC5D, SCAF1, SCAF11, SCAF4, SCAF8, SCAI, SCAMP1, SCAMP2, SCAMP3, SCAMP4, SCAMP5, SCAP, SCAPER, SCARB1, SCARB2, SCARF1, SCCPDH,
SCD, SCD5, SCFD1, SCFD2, SCGB2B2, SCHIP1, SCIMP, SCLT1, SCLY, SCMH1, SCML1, SCN1B, SCN3B, SCN4A, SCN5A, SCN9A, SCNM1, SCNN1A, SCO1, SCO2, SCOC, SCP2, SCPEP1, SCRIB, SCRN1,
SCRN2, SCRN3, SCTR, SCUBE3, SCX, SCYGR1, SCYL1, SCYL2, SCYL3, SDAD1, SDC2, SDC4, SDCBP, SDCBP2, SDCCAG8, SDE2, SDF2, SDF2L1, SDF4, SDHA, SDHAF1, SDHAF2, SDHAF3, SDHAF4, SDHB,
SDHC, SDHD, SDR39U1, SDSL, SEC11A, SEC11C, SEC13, SEC14L1, SEC14L2, SEC16A, SEC22A, SEC22B, SEC22C, SEC23A, SEC23B, SEC23IP, SEC24A, SEC24B, SEC24C, SEC24D, SEC31A, SEC31B, SEC61A1, SEC61A2, SEC61B,
SEC61G, SEC62, SEC63, SECISBP2, SECISBP2L, SEH1L, SEL1L, SELE, SELENBP1, SELENOF, SELENOH, SELENOI, SELENOK, SELENON, SELENOO, SELENOS, SELENOT, SELENOW, SELL, SELPLG, SEM1, SEMA3B, SEMA3G, SEMA4A, SEMA4B,
SEMA4C, SEMA4D, SEMA4F, SEMA4G, SEMA6A, SEMA6B, SEMA6C, SEMA6D, SEMA7A, SENP1, SENP2, SENP3, SENP5, SENP6, SENP8, SEPHS1, SEPSECS, SEPTIN1, SEPTIN10, SEPTIN11, SEPTIN2, SEPTIN5, SEPTIN6, SEPTIN7, SEPTIN8,
SEPTIN9, SERAC1, SERBP1, SERF2, SERGEF, SERHL2, SERINC1, SERINC2, SERINC3, SERINC4, SERINC5, SERP1, SERPINB10, SERPINB11, SERPINB6, SERPINB8, SERPINB9, SERPINE1, SERPINF1, SERPINH1, SERPINI1, SERTAD1, SERTAD2, SERTAD3, SESN1,
SESN2, SESN3, SESTD1, SET, SETBP1, SETD1A, SETD1B, SETD2, SETD3, SETD4, SETD5, SETD6, SETD7, SETD9, SETDB1, SETDB2, SETMAR, SETX, SEZ6L2, SF1, SF3A1, SF3A2, SF3A3, SF3B1, SF3B2,
SF3B3, SF3B4, SF3B5, SF3B6, SFI1, SFPQ, SFR1, SFSWAP, SFT2D1, SFT2D2, SFT2D3, SFXN1, SFXN2, SFXN3, SFXN4, SFXN5, SGCB, SGCE, SGF29, SGIP1, SGK1, SGK3, SGMS1, SGMS2, SGO1,
SGO2, SGPL1, SGPP1, SGSM2, SGSM3, SGTA, SGTB, SH2B1, SH2B2, SH2B3, SH2D2A, SH2D3C, SH2D5, SH2D6, SH2D7, SH3BGR, SH3BGRL, SH3BGRL2, SH3BGRL3, SH3BP2, SH3BP4, SH3BP5, SH3BP5L, SH3D19, SH3GL1,
SH3GLB1, SH3KBP1, SH3PXD2A, SH3RF1, SH3RF3, SH3TC1, SH3YL1, SHANK2, SHANK3, SHARPIN, SHB, SHBG, SHC1, SHC3, SHC4, SHE, SHF, SHFL, SHISA2, SHISA4, SHISA5, SHKBP1, SHLD1, SHLD2, SHLD3,
SHMT1, SHMT2, SHOC2, SHPK, SHPRH, SHQ1, SHROOM1, SHROOM4, SIAH1, SIAH2, SIDT1, SIDT2, SIGIRR, SIGLEC6, SIGMAR1, SIK2, SIK3, SIKE1, SIL1, SIMC1, SIN3A, SIN3B, SINHCAF, SIPA1, SIPA1L1,
SIPA1L3, SIRAL1, SIRAL2, SIRPA, SIRPB2, SIRPG, SIRT1, SIRT2, SIRT3, SIRT4, SIRT5, SIRT6, SIRT7, SIVA1, SIX4, SIX5, SKA1, SKA2, SKA3, SKAP2, SKI, SKIC2, SKIC3, SKIC8, SKIDA1,
SKIL, SKP1, SKP2, SLAIN1, SLAIN2, SLBP, SLC10A3, SLC10A7, SLC11A2, SLC12A1, SLC12A2, SLC12A4, SLC12A6, SLC12A9, SLC14A1, SLC15A4, SLC16A1, SLC16A10, SLC16A11, SLC16A13, SLC16A2, SLC16A3, SLC16A4, SLC16A5, SLC16A6,
SLC16A7, SLC17A5, SLC17A7, SLC17A9, SLC18B1, SLC19A1, SLC19A2, SLC1A1, SLC1A4, SLC1A5, SLC20A1, SLC20A2, SLC22A13, SLC22A17, SLC22A2, SLC22A23, SLC22A4, SLC22A5, SLC23A1, SLC24A1, SLC24A4, SLC25A1, SLC25A10, SLC25A11, SLC25A12,
SLC25A13, SLC25A14, SLC25A15, SLC25A16, SLC25A17, SLC25A19, SLC25A21, SLC25A22, SLC25A23, SLC25A24, SLC25A25, SLC25A26, SLC25A27, SLC25A28, SLC25A29, SLC25A3, SLC25A30, SLC25A32, SLC25A33, SLC25A35, SLC25A36, SLC25A37, SLC25A38, SLC25A39, SLC25A4,
SLC25A40, SLC25A42, SLC25A43, SLC25A44, SLC25A45, SLC25A46, SLC25A5, SLC25A51, SLC25A53, SLC25A6, SLC26A11, SLC26A2, SLC26A6, SLC27A1, SLC27A3, SLC27A4, SLC27A5, SLC27A6, SLC29A1, SLC2A1, SLC2A10, SLC2A11, SLC2A12, SLC2A13, SLC2A2,
SLC2A3, SLC2A4, SLC2A4RG, SLC2A5, SLC2A6, SLC2A8, SLC2A9, SLC30A1, SLC30A3, SLC30A4, SLC30A5, SLC30A6, SLC30A7, SLC30A9, SLC31A1, SLC31A2, SLC33A1, SLC33A2, SLC35A1, SLC35A2, SLC35A3, SLC35A4, SLC35A5, SLC35B1, SLC35B3
